microRNA set: striated muscle tissue development
Species: Mus musculus
Database: miEAA, miRPathDB GO Biological process mature

microRNAs (6):
mmu-miR-2861 mmu-miR-135b-5p mmu-miR-142a-5p mmu-miR-135a-5p mmu-miR-582-5p mmu-miR-532-5p
